microRNA set: PLAT
Species: Homo sapiens
Database: miEAA, miRTarBase mature

microRNAs (3):
hsa-miR-204-5p hsa-miR-21-5p hsa-miR-335-5p
